Phenotype: abnormal circulating androgen level
Species: Rattus norvegicus
Database: Rat Genome Database, Mammalian Phenotype annotations
Description: anomaly in the blood concentration of any of the steroid hormones that control development and maintenance of masculine characteristics
Identifier: MP:0009819
Synonyms: abnormal circulating androgenic hormone level
Parent terms: is a abnormal circulating hormone level
Child terms with annotated genes: abnormal circulating testosterone level (4)

Genes whose perturbation gives this phenotype (1):
- Esr2 (estrogen receptor 2): PMID:29580824

Further genes annotated to more specific terms (4):
Tspo Dhh Lrrk2 Wwox
